Organism: Homo sapiens
Source: DGIdb

Targets (4):
- PDE4A (phosphodiesterase 4A): inhibitor; GuideToPharmacology
- PDE4B (phosphodiesterase 4B): inhibitor; GuideToPharmacology
- PDE4C (phosphodiesterase 4C): inhibitor; GuideToPharmacology
- PDE4D (phosphodiesterase 4D): inhibitor; GuideToPharmacology

Compound: MK-0359
